Organism: Homo sapiens
Source: Enrichr library Elsevier Pathway Collection
Set type: genes taking part in a curated pathway
Resource: http://www.transgene.ru/disease-pathways/

Genes (12):
- NHERF2 (NHERF family PDZ scaffold protein 2)
- PDE3A (phosphodiesterase 3A)
- GUCA2B (guanylate cyclase activator 2B)
- SLC9A2 (solute carrier family 9 member A2)
- GUCY2C (guanylate cyclase 2C)
- PDE3B (phosphodiesterase 3B)
- CFTR (CF transmembrane conductance regulator)
- PDE5A (phosphodiesterase 5A)
- CLCN2 (chloride voltage-gated channel 2)
- SLC9A3 (solute carrier family 9 member A3)
- PRKG2 (protein kinase cGMP-dependent 2)
- GUCA2A (guanylate cyclase activator 2A)

Set: GUCY2C in Intestinal Ion and Fluid Homeostasis
